Organism: Rattus norvegicus
Source: Rat Genome Database disease ontology annotations
Evidence codes: ISO sequence orthology

Genes annotated directly (1):
- Tcf20 (transcription factor 20): ISO from OMIM; ISO from ClinVar PMID:22081970

Disease: Developmental Delay with Variable Intellectual Impairment and Behavioral Abnormalities
An autosomal dominant neurodevelopmental disorder.
Identifier: DOID:9004868
Synonyms: DDVIBA
Parent terms: is a syndrome; is a Neurodevelopmental Disorders
